Gene set: BT-549
Species: Homo sapiens
Database: Harmonizome dataset GDSC Cell Line Gene Expression Profiles
Set type: cell line
Association: gene-cell line associations by differential expression of gene across cell lines
Measurement: gene expression by microarray

High expression (180):
RABEPK PMS1 CDYL WRN HEBP2 CDKL3 IFT74 APTX DFFA STAM SMU1 COL15A1 FAM50A UBAP2 CDK20 NOL8 SOD2 STOML2 KLHL9 GAL HTR2A S100PBP MRPL18 GAPVD1 ZZEF1
GRHPR NSMAF CHRDL1 UTP14A ALDH3A2 MTMR9 EFHC1 POLR1E TRIM23 NOL9 DCAF10 SDCBP NUP214 FBXW11 MAK16 PAPPA2 OGA PLAA KIAA0753 CTSL IFT88 CYP7A1 HMOX1 ZBTB5 GTF2E2
MTO1 UAP1 MTERF3 CDC25B PTCD2 ZNF34 NFX1 ZNF239 CCDC25 KANK2 RPP40 EMC3 GTPBP2 EXOSC8 POM121L9P HRH1 COX7A1 PBX2 SPON2 CHI3L1 TOR1B NGF IL26 HMGN4 PPP2CB
MUTYH HACD1 ASB6 TESK1 UGGT2 CSTB LOC157562 SYNC AGTPBP1 LHFPL2 EMD MED8 DENND1A NAA10 CAMTA2 RAB23 OR7E19P SLC35E2A MGC4859 P2RY11 FMR1 DRC3 MYBL1 PRRX2 TP53
SZT2 RAD50 DVL2 ZNF473 POLR3C ADCY8 FKTN ABL1 SLC25A28 ARHGEF2 INTS8 GLRX2 CUTC RRAGA TMEM43 DDAH2 TCP1 ZPR1 BYSL GTF2H4 DPYSL2 UPF3B SOX1 ZNF250 OR1D2
GTF2H5 LRRC47 MNT IARS1 RAB32 XPC PFDN6 ZMYM1 FAM153A TTC13 XPO4 POLR1G CEBPD STAC STX12 TNKS NEK11 DDX31 DDX46 UBE2D4 TFB1M ZNF593 RWDD1 PHF20 DIMT1
NFIL3 ZNF623 BBC3 RTCA SNHG3 DPH2 PER3 MEF2A MTHFSD ZZZ3 NDUFB6 IRAK1 COPS8 LARP6 DPH5 STC2 CLXN ZNF135 ZNF274 GTF2IRD1 NOL6 FOXJ3 NKRF CCSER2 DNAJB12
ARMC9 ADAMTS6 TOPORS SUPV3L1 SLC39A14

Low expression (208):
SPTLC2, BTG2, PHKA2, RNF141, SHOC2, COL8A1, MAOA, FNTB, B4GALT6, ZDHHC6, LGTN, ATP9B, LNPEP, PON1, SKIC8, LTB4R, GTF3C5, PDPR, CDO1, CYP2B7P, H3-3B, SSX1, CHD9, EIF2AK3, LINS1,
LRBA, SLC12A5, ATP2A2, STX17, LPAR2, COL7A1, GALNT4, SEC23IP, ARHGEF26, AACS, MARCHF1, SNRNP35, HSPG2, SMARCE1, SMNDC1, GRB2, NPY4R, ADD3, EIPR1, PECR, FRS2, SNF8, H3C6, GOT2, XPNPEP1,
PCDH11Y, MAP3K9, NEUROD4, TBC1D9, SLC29A2, CA5BP1, COX7B, TBX1, MLEC, SLC16A7, IFT27, SLC39A9, BTBD7, TFF2, PHKB, SPCS3, ATRX, CCDC22, TCHH, CREG1, LRRC8E, GATB, COL14A1, DNAJB14, ARF3,
TRIM5, MREG, PRKCQ, AASS, CLN6, GIPR, LIG3, MLLT3, DNAJB2, BPTF, PIM2, DIPK1A, SCN5A, DOC2A, AUP1, NBEAL2, FURIN, SNX10, UGT8, COPE, KCNK1, PARL, ASB9, ISOC1, ASCL1,
MED6, SLC12A6, NMU, CYP11A1, GATA4, PGK1, CYP2J2, MFAP3L, ELAVL3, RPS6KB1, BCAS1, RFPL1S, LILRB4, IMP3, ITIH5, KLHL26, SPOP, RARRES2, ARHGEF15, GCHFR, MGAT4A, OAS3, GGCX, CDK12, OR6A2,
BPESC1, ACTR1B, FANCF, EWSR1, NR1H4, TTN, PMFBP1, SLC10A2, SUPT4H1, DHRS2, STYK1, LAIR1, MCF2L, FAM117A, RUFY2, CARHSP1, AKAP9, PLXNB3, PLS1, GPR15, MSRB1, SEMA4D, ANKMY1, RAB11A, ECHS1,
PREB, PLAC1, TRIM14, MAF, FUCA1, APRT, SSBP3, RASSF7, SAMHD1, IL10, ADGRV1, RBMS2, NRGN, DHRS4, IDH2, CACNA2D1, CHRM2, EDC3, KCNJ12, RASSF2, SLC4A8, SYNGR2, TEP1, CDK6, SCAND2P,
RAB3GAP1, CREB3L2, PRCP, SMC3, AQP3, KIAA0485, STS, KCNK12, SRSF2, DCAF11, PIAS1, MAGEH1, CHRNA5, NIPAL3, SRSF8, GPR137, ATP4A, NRCAM, APOBEC2, RAPSN, CDK2AP1, CLEC5A, DNAJC12, SUZ12P1, STAT5A,
DHX8, GPR37L1, KCTD5, ERAP2, MAB21L2, SPN, FCER2, SARDH
